FOXA2 A549 HG19
Homo sapiens, ChEA3, ENCODE ChIP-seq library

Content: genes bound by the factor in one ENCODE ChIP-seq experiment

Putative targets (1280):
AAGAB, AANAT, AASS, ABCC2, ABCC3, ABCD4, ABHD4, ABHD8, ABT1, ABTB1, ACBD6, ACKR3, ACOT7, ACOT9, ACSF3, ACTL6A, ACTN4, ACVR2B, ADGRF4, ADPGK, AFMID, AGK, AGR2, AGTPBP1, AHCYL1,
AKAP10, AKAP9, AKIRIN2, AKR1B10, AKT1S1, ALCAM, ALDH1B1, ALG10B, ALG1L1P, ALG3, ALKBH3, ALKBH6, ALS2, AMACR, AMZ2P1, ANGEL1, ANKRD20A2P, ANKRD20A3P, ANKRD30BL, ANKRD40, ANO7, ANP32E, ANXA7, ANXA8, ANXA8L1,
AP1G1, AP2S1, APAF1, APBB3, API5, APPL2, ARFRP1, ARHGAP1, ARHGAP12, ARHGAP22, ARHGAP24, ARHGDIA, ARIH2, ARL4A, ARMC1, ARMCX5-GPRASP2, ARSL, ASB16, ASB3, ASB7, ASB8, ASF1A, ASNSD1, ASPH, ASPSCR1,
ATAD2B, ATAD5, ATF2, ATF6, ATF7IP, ATG16L1, ATL2, ATMIN, ATOH8, ATOSA, ATP1B2, ATP5MC3, ATP6V0D1, ATP6V0E1, ATP7B, ATR, ATXN3, ATXN7L1, AUH, B4GALT4, B4GALT7, BACH2, BAG1, BAMBI, BAX,
BAZ1B, BBS10, BBS9, BBX, BCAS2, BCL2L11, BDP1, BET1L, BICC1, BIK, BIRC6, BMAL1, BMS1, BMS1P1, BMS1P4, BNIP3L, BOD1L1, BPNT1, BRIP1, BRPF1, BSCL2, BSG, BTBD8, BTC, BTD,
BUB1B, BUD23, BZW2, C1QBP, C1S, C2CD3, C2CD5, C4BPA, CA12, CABIN1, CADM2, CALM2, CAND1, CASD1, CASTOR3P, CAV1, CAVIN2, CBLB, CBLL1, CBX5, CBX8, CCDC34, CCDC40, CCDC57, CCDC66,
CCDC77, CCDC83, CCDC86, CCDC88A, CCDC90B, CCN2, CCND1, CCNDBP1, CCNK, CCNT1, CD109, CD2BP2, CD55, CD68, CDC123, CDC16, CDC23, CDC25C, CDC37L1, CDC42EP4, CDC73, CDCA2, CDK12, CDK5RAP1, CDKAL1,
CDKL3, CDKN1B, CDYL2, CENPC, CENPF, CENPO, CENPQ, CENPU, CEP126, CFAP43, CFLAR, CHIC2, CHMP2A, CHRM3, CHST12, CHURC1, CHURC1-FNTB, CILK1, CIRSR, CISD3, CITED2, CLCN7, CLNS1A, CLTC, CNBP,
CNNM3, CNOT2, CNOT6, CNOT8, CNST, CNTNAP3B, COG3, COG8, COL5A2, COMMD2, COPE, COPS7B, COQ5, COX16, COX17, COX19, CPPED1, CPSF4, CRADD, CRBN, CREB3, CREBL2, CSDE1, CSNK1G3, CT62,
CTBP2, CTDP1, CTNNB1, CTNNBL1, CTR9, CTSD, CTSF, CTSL, CUTC, CWC27, CXCL2, CXCL8, CYLD, CYP2R1, CYP2S1, CYRIB, CYTH2, CYTOR, DAAM1, DAD1, DBF4, DBI, DCAF10, DCAF7, DDTL,
DDX12P, DDX17, DDX18, DDX47, DDX51, DDX52, DDX54, DDX55, DEK, DEPTOR, DGAT1, DHRS13, DHRS7B, DHTKD1, DHX38, DHX40, DKK1, DLEU1, DLGAP1-AS1, DMAC2L, DMAP1, DNAAF10, DNAJB12, DNAJB2, DNAJB6,
DNAJC2, DNAJC30, DNMBP, DOP1B, DPP8, DPY19L3, DPY19L4, DRAM1, DRAP1, DRG2, DSTN, DSTYK, DTWD1, DUS1L, DUSP1, DUSP11, DVL2, DYNC2I1, DYNLRB2, E2F6, EAPP, ECE2, EDN1, EEF1A1, EEF2K,
EEIG1, EFCAB11, EFL1, EID2, EIF1AY, EIF2B1, EIF2D, EIF3D, EIF4A3, EIF4B, EIF4EBP3, EIF5B, ELK3, ELOF1, ELOVL6, ENOX2, ERCC6, ERCC6L2-AS1, ERLEC1, ERLIN1, ESF1, ESYT2, ETNK1, ETV5, EXD3,
EXOSC2, EXOSC6, EXPH5, EXT1, EZH1, FABP5P3, FADS1, FAM135A, FAM161A, FAM162A, FAM43A, FANCA, FBXO32, FBXO38, FBXW2, FCHO1, FCHO2, FDX2, FGA, FGF7P6, FGL1, FILIP1, FKBP1A, FKBP1A-SDCBP2, FKBP3,
FLRT3, FLYWCH1, FMR1, FN3KRP, FOCAD, FOSB, FOXN2, FRA10AC1, FRAT1, FRG1BP, FTH1, FUT5, FUZ, FXR1, G2E3, G6PC3, GABPB1-IT1, GAN, GARRE1, GATA6, GBA1, GCC2, GCNT2, GCNT3, GDF15,
GEMIN7, GFM1, GGPS1, GHITM, GK5, GKAP1, GLIS3, GLO1, GNAI1, GNAL, GNB2, GOLM1, GPATCH8, GPCPD1, GPRC5A, GPX2, GRK4, GRPEL2, GSPT1, GSTP1, GTF2H2B, GTF2H3, GTF2IP1, GTF3C2, GTF3C3,
GTPBP10, GUSB, GUSBP1, GUSBP4, GXYLT1, H1-10, H1-10-AS1, H2AC12, H2AC19, H2AC20, H2AC6, H2AJ, H3-3B, H3C1, H4C14, H4C15, H4C4, HACL1, HAPLN2, HARS1, HARS2, HASPIN, HAUS6, HEATR5A, HES1,
HGD, HIBADH, HILPDA, HINT3, HIRA, HM13, HMBOX1, HNF4A, HNRNPA1L2, HNRNPK, HNRNPLL, HOXC4, HOXC5, HOXC6, HOXC9, HOXD1, HPD, HRCT1, HSD17B11, HSP90AA1, HSP90AB1, HSPA2, HSPB1, HSPE1, HSPE1-MOB4,
HUS1, HYKK, ID1, ID2, IDI1, IER2, IER3, IER5L, IFRD2, IFT140, IFT20, IFT38, IFT46, IFT56, IGHMBP2, IKBKE, IL15, ING3, ING4, INO80B, INO80B-WBP1, INO80C, INSIG2, INSL4, INSYN2B,
INTS1, INTS4, INTS5, INTS6, IPO8, IQCH, IRAK1BP1, IREB2, IRF2, IRS2, ISG20, ITGB1, ITPR1, JMJD1C, JMJD4, JMY, JPX, KAT5, KATNIP, KBTBD4, KCTD3, KDM3A, KDM5A, KDM5B, KDM6A,
KIF20B, KIF21A, KIF3B, KIFBP, KLF10, KLF3, KLF5, KLHDC2, KLHDC3, KLHL20, KLHL28, KLRC2, KLRC3, KRI1, KRR1, KRT8, LAMB1, LAMTOR1, LATS2, LDHA, LDHB, LEO1, LINC00114, LINC00261, LINC00313,
LINC00460, LINS1, LLGL2, LMAN2L, LMBR1L, LMTK2, LONP2, LPIN1, LPXN, LRATD2, LRR1, LRRC49, LSG1, LSM3, LSR, LTN1, LUC7L2, LUC7L3, LYRM7, MACROD1, MAGED1, MAGI2-AS3, MAGOH, MALAT1, MAML3,
MAN1B1, MAN2A1, MAN2C1, MAP1LC3B, MAP2K1, MAP3K8, MAPK8IP3, MARCHF7, MARCHF8, MATN3, MAX, MBP, MBTPS1, MBTPS2, MCCC2, MCM4, MED11, MED17, MED23, MEF2D, MEPCE, METAP2, METTL5, MGST2, MINDY2,
MIR1538, MIR2110, MIR24-2, MIR30A, MIR3124, MIR3175, MIR3188, MIR3193, MIR3610, MIR4276, MIR4442, MIR4522, MIR663A, MIS18BP1, MITF, MKRN2, MKX, MLLT10, MLLT3, MMUT, MNAT1, MNS1, MOK, MON1B, MPDU1,
MPHOSPH10, MPHOSPH6, MPZL3, MRPL15, MRPL17, MRPL21, MRPL23-AS1, MRPL33, MRPL34, MRPL36, MRPL40, MRPL44, MRPL45, MRPL45P2, MRPS12, MRPS14, MRPS31, MRPS35, MSL3B, MT2A, MTARC1, MTERF1, MTERF4, MTF2, MTMR10,
MTMR14, MUC5B, MVD, MXI1, MYB, MYC, MYL6B, MYO1B, MYSM1, MZF1, NAA20, NAA25, NABP1, NADK2, NAGK, NAP1L4, NAPG, NAT10, NCKAP5, NCOA3, NCOA5, NCOR1, NDEL1, NDRG1, NDUFAF1,
NDUFS1, NDUFS3, NDUFS6, NEDD1, NEK9, NELFB, NEMP1, NEURL2, NFAT5, NFATC4, NFKBIB, NGEF, NGLY1, NHLRC1, NHLRC2, NIBAN2, NIP7, NKAP, NKAPP1, NKIRAS1, NME1, NME1-NME2, NOC3L, NOC4L, NOL11,
NOP14, NOP16, NOTCH2, NOTCH2NLA, NPLOC4, NQO1, NR1H2, NR4A2, NR6A1, NRBF2, NSUN5P1, NUB1, NUF2, NUMB, NUMBL, NUP107, NUP54, NUP98, NUPR1, OAT, OGA, OGT, OLMALINC, OMA1, OPA1,
OPA3, OPN3, OR7E5P, ORMDL3, OSR2, OTUD5, OTUD7B, OXSM, PABIR1, PABPC1, PAK4, PAPPA, PARK7, PARP11, PARP2, PARS2, PART1, PAXBP1, PCBD2, PCBP2, PCMTD1, PCMTD2, PCNT, PDAP1, PDCD4,
PDCD5, PDCD6IP, PDE1B, PDGFD, PDHB, PDS5A, PEMT, PERP, PEX26, PFAS, PFDN4, PGAM5, PGAP2, PGS1, PHAX, PHF5A, PHIP, PHLDB2, PHLPP1, PI4K2A, PI4KA, PIGK, PIGL, PIGT, PIH1D1,
PIK3IP1, PIKFYVE, PIM2, PKIB, PLCB4, PLCXD3, PLEKHA3, PLEKHM3, PLLP, PLOD2, PLPPR1, PLS1, PLSCR1, PLXNA2, PNISR, PNPLA7, PNRC1, POF1B, POFUT3, POGZ, POLG, POLK, POLR1C, POLR1G, POLR2C,
POLR2M, POLR3E, POLR3K, POP4, PPDPF, PPIB, PPIG, PPIH, PPM1B, PPM1D, PPM1K, PPOX, PPP1CB, PPP1CC, PPP1R15A, PPP1R35, PPP1R3C, PPP2R5A, PPP2R5E, PPP4R3B, PRAME, PRKAB2, PRKDC, PRKN, PRMT5,
PRR15L, PSD3, PSEN2, PSIP1, PSKH1, PSMA3-AS1, PSMB7, PSMC2, PSMD3, PSMD7, PSMD8, PSMD9, PTCD1, PTCH1, PTDSS1, PTGS2, PTPRE, PUF60, PURPL, PWP1, PXK, PYCR3, RAB10, RAB11A, RAB5B,
RAB8A, RABAC1, RACGAP1, RAD21, RAD51C, RAD52, RALBP1, RALGAPA1, RANBP2, RAP1B, RAPGEF3, RASSF6, RASSF9, RBM12B, RBM17, RBM22, RBM25, RBM28, RBM33, RBM39, RBM41, RBM45, RCC2, RCL1, REEP5,
REV3L, RFESD, RFXAP, RGPD5, RGPD8, RGS5, RHBDD1, RHOB, RHOBTB1, RHOBTB3, RHOT2, RHPN2, RIBC2, RICTOR, RIF1, RMI1, RMI2, RMND1, RND3, RNF103, RNF121, RNF139, RNF145, RNF167, RNF181,
RNF26, RNF44, ROCK1, RPGR, RPL13, RPL13A, RPL13AP5, RPL22, RPL26, RPL27, RPL29, RPL3, RPL7L1, RPL8, RPN2, RPPH1, RPS14, RPS17, RPS2, RPS27L, RPS3A, RPS4X, RPS5, RPS7, RPS9,
RRM1, RRP1, RRP12, RRP15, RSBN1L, RSF1, RSL24D1, RSRC2, RTL8A, RTTN, S100A6, S100P, SAMM50, SAP30, SAT1, SAV1, SBDS, SBDSP1, SCAF11, SCAND3, SCO1, SCRN3, SDCBP2, SDHD, SDR39U1,
SEC13, SEC62, SECISBP2, SELENBP1, SELENOI, SELENOP, SEMA3C, SEMA3E, SEPTIN7, SERF1A, SERF1B, SERINC1, SERPINA6, SERPINB9P1, SF3A3, SFPQ, SGMS1, SH3GL1, SH3KBP1, SHF, SINHCAF, SIRT2, SIX4, SLC1A5, SLC20A2,
SLC25A11, SLC25A13, SLC25A19, SLC25A30, SLC26A2, SLC30A5, SLC30A6, SLC33A1, SLC35A1, SLC35A3, SLC35B4, SLC35H1, SLC38A2, SLC39A1, SLC43A1, SLC45A4, SLCO1A2, SLITRK6, SLTM, SLU7, SLX1A, SLX9, SMARCD2, SMC1B, SMC5,
SMPD1, SNAP25, SNRNP35, SNRNP70, SNRPA1, SNRPE, SNRPG, SNX29, SNX5, SOX12, SP9, SPACA5, SPAG16, SPAG8, SPAST, SPATA41, SPDEF, SPHK2, SPIN4, SPNS1, SPRED2, SPTLC1, SQOR, SRC, SREBF2,
SRF, SRP54, SRSF1, SRSF3, SRSF7, SRSF8, SSBP1, ST20, ST6GAL2, STAG2, STARD10, STAT1, STK11, STRIP1, STRN, STX16, STX16-NPEPL1, STX18, STX18-AS1, STX3, STX6, SUGT1P3, SUMO1, SUPT16H, SUPT4H1,
SUPT7L, SUPV3L1, SWAP70, SYAP1, SYCP2L, SYNM, SYNRG, TACO1, TADA1, TAF15, TAF1D, TAF4B, TAFA2, TAGLN2, TAOK3, TARS2, TBC1D13, TBC1D15, TBC1D17, TBC1D19, TBC1D20, TBL1X, TBL2, TCF12, TCF25,
TCF7L2, TCHP, TDP1, TDRD7, TEAD1, TEFM, TEKT1, TEKT4, TFAP4, TFB2M, TFDP2, TFF3, TGFB1, TGFBR2, THAP10, THAP9, THOC7, THSD1P1, THUMPD3, TIA1, TIMM13, TIMM8B, TIMM9, TIPARP, TJP1,
TK1, TLCD1, TLCD5, TLE3, TLE4, TLN1, TM4SF1, TM9SF3, TMEM106B, TMEM128, TMEM140, TMEM167B, TMEM170A, TMEM179B, TMEM51, TMEM87A, TMSB4Y, TNFAIP1, TNFRSF10B, TNFRSF12A, TNFRSF21, TNRC6B, TOB2, TOMM20, TOP1,
TOR1A, TOR2A, TOX4, TPM1, TPTE2P1, TPX2, TRAF6, TRIB2, TRIM11, TRIM23, TRIM5, TRIM6, TRIM65, TRIP4, TRMT2A, TRMT61A, TRNP1, TRPC6, TSC1, TSC22D4, TSEN2, TSEN34, TSFM, TSLIG3B, TSLIG3C,
TSNARE1, TSPAN4, TSR2, TTC14, TTC32, TTLL6, TTTY4, TTTY4B, TTTY4C, TUBE1, TUBGCP6, TUFM, TUT1, TXNDC9, TXNRD1, U2SURP, UBA52, UBALD1, UBALD2, UBAP1, UBB, UBE2A, UBE2B, UBE2D2, UBE2O,
UBFD1, UBL5, UBL7, UBXN7, UCK2, UGDH, UGT2A3, UGT2B15, UGT2B7, UHRF2, UPP1, UQCRFS1, USP15, USP24, USP3, USP49, USP53, USP8, UTP25, UXT, VAMP4, VCPKMT, VIRMA, VNN3P, VPS13B,
VPS28, VPS36, VPS37C, VPS37D, VPS45, VPS50, VPS72, VTN, VTRNA1-1, VTRNA1-2, VTRNA1-3, WARS1, WASH5P, WASH7P, WASHC2C, WASL, WBP2, WDFY1, WDPCP, WDR11, WDR19, WDR20, WDR25, WDR43, WDR44,
WDR48, WDR70, WDR73, WDR83OS, WDR87, WDTC1, WSB1, WWTR1-AS1, XAB2, XPC, XPR1, YAE1, YAP1, YIPF3, YIPF4, YME1L1, YPEL3, YTHDC1, ZBTB26, ZBTB4, ZBTB40, ZC3H10, ZC3H6, ZCCHC3, ZCCHC9,
ZER1, ZFAND4, ZFAND5, ZFP62, ZFPL1, ZFYVE26, ZMIZ1, ZMYND8, ZNF143, ZNF17, ZNF174, ZNF195, ZNF212, ZNF225, ZNF23, ZNF233, ZNF26, ZNF266, ZNF3, ZNF302, ZNF326, ZNF337, ZNF33B, ZNF354A, ZNF37BP,
ZNF384, ZNF395, ZNF408, ZNF461, ZNF484, ZNF487, ZNF510, ZNF546, ZNF569, ZNF575, ZNF581, ZNF585A, ZNF585B, ZNF598, ZNF614, ZNF615, ZNF616, ZNF622, ZNF687, ZNF688, ZNF740, ZNF76, ZNF770, ZNF786, ZNF81,
ZNG1F, ZNRF1, ZSCAN22, ZSCAN32, ZWILCH
